Disease: Vesico-Ureteral Reflux
Species: Homo sapiens
Database: DisGeNET, curated associations
UMLS: C0042580
Class: Disease or Syndrome

Associated genes (4):
- ROBO2 (roundabout guidance receptor 2): score 0.44; GENOMICS_ENGLAND; 0 papers
- TNXB (tenascin XB): score 0.41; CTD; 0 papers
- SOX17 (SRY-box transcription factor 17): score 0.41; CTD; 0 papers
- DSTYK (dual serine/threonine and tyrosine protein kinase): score 0.40; GENOMICS_ENGLAND; 0 papers
